gamma-delta T cell
Danio rerio, ZFIN single-gene phenotypes, by affected structure or process

A T cell that expresses a gamma-delta T cell receptor complex.

Identifier: ZFA:0009336
Synonyms: gamma-delta T lymphocyte; gamma-delta T-cell; gamma-delta T-lymphocyte
Parent terms: is a T cell
Aspect: zebrafish anatomy

Genes whose perturbation gives this phenotype (1):
- rpl22l1 (ribosomal protein L22-like 1): (aplastic/hypoplastic) WT + MO1-rpl22l1 ZDB-PUB-130312-35
